# Leber congenital amaurosis 17

Organism: Xenopus laevis
Source: Alliance of Genome Resources disease annotations
Evidence codes: IEA electronic annotation

A Leber congenital amaurosis that has material basis in mutation in the GDF6 gene on chromosome 8q22.

Associated genes (2):
- gdf6.L (growth differentiation factor 6 L homeolog): implicated via orthology, IEA based on GDF6 (Hsa)
- gdf6.S (growth differentiation factor 6 S homeolog): implicated via orthology, IEA based on GDF6 (Hsa)

Identifier: DOID:0110217
Synonyms: LCA17
Parent terms: is a autosomal recessive disease; is a Leber congenital amaurosis
